Gene set: Primary somatosensory area, barrel field
Species: Mus musculus (genes given as human orthologs)
Database: Harmonizome dataset Allen Brain Atlas Adult Mouse Brain Tissue Gene Expression Profiles
Set type: tissue
Association: gene-tissue associations by differential expression of gene across tissues
Measurement: gene expression by in situ hybridization

High expression (508):
FAM8A1, ACTR1B, GAPDH, SLC25A53, DCBLD2, MICAL1, CCHCR1, ABCD2, RTN4, USP44, ADAM18, BRSK1, JDP2, CACNB4, NETO2, ZIC4, SUSD3, PEX11G, SPIRE1, RAD18, AFAP1L1, DPP8, GPR20, KLHL20, NDFIP2,
YPEL3, GPR21, CCNG1, CDPF1, BRSK2, GPR160, EFHD2, LRP1, PIP5K1C, ATP2B2, QTMAN, SORCS1, INSIG2, ASB10, GSC2, PRKAG1, ARL8B, UNC13A, BRD7, NIBAN1, SCN1B, TRPC4AP, CAV2, VPS8, LOC101928220,
ARC, SMTNL1, C7orf25, ROM1, WDR5, PPM1L, TXNDC15, OR2B11, PPWD1, TIMM8B, RHOBTB2, THY1, SLITRK5, IMMP2L, LY6E, H2BC7, POLR3C, OVOS2P, SFTPA1, IGSF5, POLR3H, MYO9B, PDC, CASP7, ADAMTS8,
PTK2, JAGN1, HECW2, POLR3A, SCN8A, LASP1, HOXB3, DENND5B, DPEP3, PCLAF, RORB, CLDN17, LENG9, KCNT2, CREB3L4, DHRS9, UTS2R, LRRC56, BANF1, ZNHIT2, ASPSCR1, MUC20, COMMD4, ZP1, MYADML2,
LOC101928761, NANOS2, SLC30A4, SFMBT1, AGMAT, PIK3R5, PPIF, NME6, C17orf67, TVP23B, AKIRIN1, MTMR7, SNAP25, GSTK1, LNX1, BMP1, OCRL, ZNF830, ADAM33, ACTR6, BANP, SYT12, SLC30A7, GPA33, TMBIM4,
STUB1, SUGCT, MTPN, DSN1, SETD3, RITA1, STARD3, MED10, CCNG2, LAMB3, CHRND, GAL3ST1, HABP4, METTL13, DNASE2B, CUZD1, SNRNP27, FAM110D, GIPR, BRINP1, HEBP2, UNC50, ZNF280B, TAF11, PDCD10,
CCR10, CFAP251, TRPM8, ECD, HR, GABRG2, CRACR2A, PDGFA, CCNT1, NYAP2, IL17RA, FYRD1, STEEP1, OR1I1, FGA, KCNRG, GPR158, CNEP1R1, TET3, DMC1, FOXO3, ACSS3, LYSMD4, SAMD15, PAK5,
WDR83, GPBAR1, IER5L, FOXN4, OR52H1, DDX19A, UCP1, ELL2, SPATA31F1, MMADHC, POLR1H, BMAL2, TBC1D20, MEF2B, AMBRA1, LRRC57, HS6ST3, ARFGAP3, URB1, SLC6A19, FOXRED2, GCA, FERRY3, IRX6, GMPR2,
TMEM256, MFAP5, LOC100129924, CCL21, MAST3, PAX4, PDE8B, SLC39A1, TMEM138, BLM, TRIM45, TNNT3, CNPY4, ADRA1A, GCC1, ADD1, GRK4, L3MBTL3, CTPS2, SENP2, TMEM86A, TBC1D13, CEP15, RSPH6A, SAMD4B,
NDUFS4, CRY2, LMTK2, GAB2, LARP1, DLGAP3, SERPINA6, UPK3B, CHMP6, CDC26, KATNAL1, RETREG2, USP10, FGR, CDH26, UCHL5, ZAR1, FNDC10, NQO1, CATSPERZ, VRK1, FANCG, MIMS2, GABRA1, LNPK,
PABPN1L, EXOC4, LACTB, AKAP7, C1orf210, STX1A, CYRIB, STARD8, CCDC166, RPAP3, DCAF5, BBIP1, MYH13, ATG4C, PRPF39, PHF24, KCNH5, F2RL1, MPST, RIMS1, WDR45B, SLC9A4, DNAJC14, TNPO2, DDX54,
MYL1, ANXA11, SLC10A7, B3GNT3, GRPR, HPGDS, ANGEL1, ATAD1, TERB1, CAB39, DUSP29, ZFR2, HACL2, CCDC9, RHBDF1, SLC12A9, TENT2, ZNF281, ROS1, ANKRD33B, CACNA1S, SAFB, PAICS, WARS2, LPCAT3,
HESX1, GMEB1, IER5, THAP11, LPCAT4, MAPK10, R3HDM2, ATP6V1G2, OTUD7B, FGD2, LTB, EXT2, TIMM17B, R3HDM1, THBS4, STAMBP, CENPH, ENTPD5, EYA4, ATP6V1F, KCNH7, CPA5, GTF3C4, CDC14B, CLIP2,
KRT1, UNC93A, RAB6A, ZNF239, GGT6, RNF146, AKR1C3, TAF5L, CD34, EFNA1, EXTL1, MYOF, LRRC45, HOXA6, CABLES1, MDH1, CLSPN, RFTN2, KLHDC1, FMO5, ADSS2, SOAT2, SYTL2, NPEPL1, FBXO9,
BAG5, PIR, SYN1, NXPH2, PIBF1, KCNB1, ADGRD1, MDP1, APBA2, SSX2IP, ZC3H14, ZNF777, LARP4B, GASK1B, CBX6, MAT2B, KRT77, TMEM215, TTLL11, NEURL4, AMMECR1L, ACVR1C, DUSP9, TTC7A, SGTB,
ZMAT5, KNSTRN, TMEM132D, FBXO46, IL23A, LRRC66, API5, MCUR1, POP1, SRR, SLAMF6, GAS2L3, RAB1A, FSTL4, SARS2, MRPL30, EHHADH, CAMKK2, TMEM42, MSH5, CCKBR, NMT1, BTBD8, MLIP, PAF1,
DAPK2, ALDH3A2, ZNF236, DTWD1, DGLUCY, CEBPD, TMEM14A, UEVLD, LAMP5, OLR1, CZIB, RASL11B, VPS72, PLAUR, LACC1, NUDCD3, PAMR1, ZNF710, ARPP19, NRAP, UBE2G1, NUDT14, MYO18A, POMGNT2, ZBED3,
TLCD3A, SLC41A2, MERTK, EPOP, RTL1, CEP55, STRBP, SATB2, WNT10A, SIKE1, MYL4, INS, GARRE1, ITGB3, NAPA, OR2C1, PAK1, KLF10, SLC12A6, IRF2BP1, CADPS2, CRNKL1, SLC4A11, UTP25, ZNF697,
DYM, SMAP1, LKAAEAR1, IPO7, TTI2, GPR35, C11orf87, LYAR, TMEM247, WDR33, DUSP26, XTBD1, DIS3L2, GSDMA, KRT82, PROKR1, POLA2, ADRA1D, BNIP3, CEACAM19, BRINP3, SLC10A2, ARHGEF25, POLI, PDPK1,
PCK2, KDM7A, ELL, GRIN2A, KAT14, SNF8, RASL12, UBE2Q1, CCDC33, FAM133B, IGFN1, SNX12, PLXND1, ZNF382, MBNL2, ATP1A1, ACAP1, ILF2, NEK7, TAS2R14, NRAS, PPP2R1B, DLG1, GIMAP8, LSM6,
PRR3, ZW10, TIMM44, IL12A, BICDL2, LMBRD1, ALKBH8, GAPVD1

Low expression (701):
SLC26A5, AXIN1, LETMD1, MACROD1, SNORC, RCBTB2, PPP2R2B, OSTC, STEAP3, BET1, PRDM9, CMTM8, CBLN3, RELB, S1PR2, IL17RC, MOGAT2, NAA80, MSS51, FFAR4, JARID2, AKNA, LHFPL3, MAPK3, TIMP1,
SLAMF7, RASSF1, FREY1, ATF3, KCNE3, PPP4C, STAT3, CD247, SMIM3, SYAP1, CCDC106, GRK2, MIEF2, SURF4, LHX5, STYXL1, PALB2, TAS2R42, SMPD2, GCH1, EZR, C1QL2, MS4A3, CFD, DECR1,
MEIOB, SUV39H2, LVRN, WBP4, REPS1, LRIG1, PAPOLB, HPSE2, CACUL1, TKTL1, TMEM80, ENTPD2, UCK1, MASP2, H3C8, MEP1B, UNG, PTTG1IP, PRMT2, TMEM106C, SLC12A3, CD320, CLU, ODAD4, MMP3,
VIL1, NKIRAS2, BEND3, HDAC11, FABP12, MAP3K20, AQP4, MCPH1, KPNA4, N4BP2, TMUB1, TTK, KRCC1, KCTD19, NHSL1, TCL1A, FZD8, KCNQ1, EIF4A3, SLC8B1, STX16, ADH7, ZCRB1, CRABP2, CSNK1G2,
FCGRT, CDK1, PPP2R5D, MORN2, ARHGAP36, ASPN, MMD2, ADCY7, CEP41, FHL1, MBD4, RASA1, SPAG1, FBXW10, FCGR2A, UBE3A, SNX22, OR13G1, TRIP4, CFAP161, TNIP3, ZNF24, JUN, FRRS1, TMPRSS6,
DCLRE1B, MTSS1, CTSS, VANGL2, FGFR1, ZPR1, SERPINF1, AXL, MT-ND3, TMEM184B, SPARC, MLC1, SNX4, MED8, AMIGO2, ARRDC1, NCAPG2, ST7, GP1BA, SLC22A12, MGMT, TYR, TDRD1, MICALL2, HOXB13,
CAPN9, SLC9A8, PAK2, ARHGAP6, UBALD1, MUM1, BAIAP3, BTD, SOD3, PALM2AKAP2, GALNT17, ELMO3, KCTD4, P2RY10, HLA-DQA1, HDGF, USP9X, MTNAP1, SRPRA, ATP2C2, PKNOX1, ADGRE5, GNGT1, PCYT2, GABARAP,
DKK1, RNASET2, SLC7A6, DPYSL5, TJP3, SELL, CDC42BPG, SLC25A41, GPN3, BCS1L, JUNB, RHEBL1, ZNG1A, RPL12, KMT2B, ELOF1, CBX3, TSPO, EML6, SBNO2, RASIP1, HTR2C, KDF1, CCDC171, GABRP,
LCN9, SLC44A4, SLC34A1, CHD7, CCDC47, EFEMP2, KCNE4, CBX5, ZBTB5, TSN, KIAA1328, SLC6A4, CHAD, MYCBPAP, AAMP, PGF, IMPG2, POU4F1, MIA2, TLE2, CYP4A11, GJA1, NDRG2, PHOSPHO2, SNTB1,
SLC35B2, BICRA, TRIM56, NAA30, ACTL9, UPK3BL1, C20orf141, NRG4, ZNF558, ITIH5, RAB13, NEDD9, SPINT2, S100PBP, VASH2, MOB3B, MEFV, KLK3, DGAT1, DMWD, METTL21A, ANKRD10, KLHL34, RTL8C, RIT2,
TCF7L1, LY6G6D, DOK7, HGH1, NLRC5, PCBP3, MYLK, VSX2, CD200R1, PRKN, LILRB4, PBLD, UFC1, NOTCH3, RBM27, INVS, TMBIM1, UBE2L3, FASTKD3, GET1, CD300A, PIGT, CACNA1C, NDN, NT5C3A,
PRSS41, MAGEB1, NHP2, BTC, ANO6, SSC4D, FCHSD2, CCDC177, ECH1, WBP1, ADCY5, RNF216, ADORA3, SLC16A4, CABP2, PELO, RBBP5, CANX, SLC4A9, PLAAT3, IP6K2, PLXNB2, ACTR5, SNX20, ERLIN1,
GORASP2, PLEKHB2, CD200, CMTM4, RAD54B, YOD1, NUP93, WIPI2, HIBCH, ENPEP, ARL6, CHPT1, SFR1, COX16, PRSS27, CD81, SOX15, DPH2, DYRK1A, ADHFE1, MARCHF8, ABCC6, BBS5, MGP, FLT1,
ZCCHC12, ARL6IP1, PLD2, TREX1, TSR2, EPPIN-WFDC6, ELOVL3, SDC4, CHRM5, CD164, DPYSL3, ASB6, GNAI3, ZNF778, CD8B, CDKN1A, IGFBP3, WDR31, GJA5, MZT2A, MIMS1, ATP6V0B, MOSMO, CDC73, SLCO3A1,
PLA2R1, SCARB1, MRPL32, RLBP1, SERPINH1, NEURL3, OR7A17, HIGD1A, TAF15, C3orf52, KCND3, GDPD4, SLC13A3, GPX2, FIBP, ACOT8, CDKAL1, WDR6, KCNH8, CLRN3, EXOSC3, HADH, LMAN2L, SLC5A3, EIF3K,
PUF60, HS6ST2, TM9SF4, ZFYVE21, COPG2, SKIDA1, GTPBP10, ARL10, CHAF1A, TMPRSS11A, SLC18A1, GLB1L3, CALB2, PLP2, FAM89B, EIF5, SCN10A, CMKLR2, PRNP, INKA1, FSTL1, GPR37, SPESP1, CDH3, NRP2,
D2HGDH, SAMHD1, CRLF2, FTCD, C5orf46, BCLAF3, PCBD1, PKIA, MOK, TEX261, PARP10, BEX3, CXorf65, LBX1, WDFY1, FAM162B, VAV1, PIEZO2, RBP3, ARMCX6, KRTDAP, LRRC8A, VWCE, GNAI2, SLC16A3,
CACNB2, ANKRD23, PDGFRL, OR6F1, SHKBP1, CYP2C9, KRT14, GK2, SLC25A3, RAB7B, CREBZF, SHISAL1, NXNL2, CHIA, ZFR, AARSD1, LONP2, DPPA4, GTF2E1, STAT1, TUBB3, BLTP2, CLDN12, PTPRC, PRDM14,
PDGFD, HOPX, CEP63, CELF4, CTNNAL1, CDKN2C, ATP5PF, FBXO24, ACADM, PADI2, GADD45G, RAB39A, SMG9, KRT13, PGLYRP1, DNAJC5G, CCL24, SEBOX, ZNF263, SLC22A8, FKBP9, KYAT1, TASP1, HAP1, OGFOD3,
S100A16, EZH1, CACNG5, FITM1, TTC34, TPO, ID3, ACACB, NSD2, DPP6, SQLE, AFP, PRRG4, HEPACAM2, SUN3, VAT1L, NAB2, ITGB5, UBE2V1, OR6S1, NBR1, LYPD1, TMEM176B, TUBE1, AMTN,
FADS1, LINGO4, TNNI3K, PGM1, SCAMP1, HDAC6, CTRL, TARS1, ISYNA1, BAMBI, KCNJ16, TLE5, INTS4, RCN2, LIMK2, SARM1, ZNF618, RARRES2, SYTL3, POLR2M, ADAMTS2, CSK, SCRN2, ITIH3, SREBF1,
MRPS7, LRAT, PCSK6, STBD1, NPHP3, SLC6A12, CAMP, ACTN2, PAPPA, ZBTB49, NRSN2, CTRC, TMEM225, ANKRD33, HOOK3, ATP2B3, IKZF4, OAS1, SLC39A12, KERA, CAMK2D, TST, FUT7, CNPY1, PPY,
CCDC146, SRP72, PRKAR1A, RTTN, ENO4, CEP112, PRRX2, AQP9, HTR4, SOX17, HOXA10, PIK3IP1, KRT81, SLC2A5, FAM221A, CRISPLD2, DCN, ZNF217, KCNN3, CST3, C16orf95, HEMGN, DLX2, LRP1B, LRP2BP,
ATP1B2, MED28, ZFYVE26, PHLDB1, SCAND1, EXOC3L2, JUND, MYF5, CTNNB1, GPAT3, FRS2, CDKN2B, NOL6, SLC17A2, FIG4, PCDH17, DLK1, REXO2, PCDHB16, KCNJ8, TNFRSF12A, ALDH1L1, SMS, OR10V1, MRPL1,
REC8, CHD6, NABP1, DYNLT2B, CFH, BLCAP, SASS6, ATN1, NUDT11, NFE2L2, FIGN, CYSRT1, PROP1, CLDN7, ID4, CNOT6, ATP1A2, FBXO5, TMTC4, ACTBL2, GMPS, COL13A1, RUBCNL, CHORDC1, AHCYL2,
ISOC1, SLC35F2, STPG4, ZNF276, LRRC1, TSHB, SCAPER, GPR171, KPNA7, GPATCH11, TPST1, ODF2L, PTGDR2, LMOD2, CDKL4, PILRB, ERLIN2, FASTKD1, SYNE2, NDNF, ALDH9A1, MFSD2A, PAPSS1, CARD19, GABRG1,
RPS17, GRB10, DNAAF9, NNAT, GPR45, UBN2, SMU1, TMX1, EPPIN, LILRA5, INSIG1, SLC22A13, EEF2, LY6G6C, AFF4, COL11A2, TXNIP, ADGRF4, GPR108, AGFG2, TMOD2, NCAM1, PSMD1, LRCH4, STIL,
NUP98, RPN2, ARL14EP, WNT7B, IRGM, TAF4, DNMT3B, MLF1, CFAP263, MAPRE3, CELA1, MTHFD2, ME1, PNKP, OR10Q1, GEMIN4, CUL4B, SDCBP2, ATOH1, PNOC, SEMA6D, BRD8, CLCN7, WDR5B, RBMX2,
CLN3
